Organism: Homo sapiens
Source: Human Protein Atlas (part 1 of 3)

Genes (1662):
- ABCA1: (lineage enriched, 13.1 nTPM)
- ABCG1: (lineage enriched, 36.8 nTPM)
- ABHD12B: (lineage enriched, 2.2 nTPM)
- ABHD4: (lineage enriched, 39.4 nTPM)
- ABHD5: (lineage enriched, 68.2 nTPM)
- ABR (ABR activator of RhoGEF and GTPase): (lineage enriched, 9.0 nTPM)
- ABTB1: (lineage enriched, 825.0 nTPM)
- ABTB2: (group enriched, 5.0 nTPM)
- AC213203.2: (lineage enriched, 9.1 nTPM)
- ACACB: (lineage enriched, 17.6 nTPM)
- ACKR2: (group enriched, 3.8 nTPM)
- ACOT11: (lineage enriched, 4.5 nTPM)
- ACOX1: (lineage enriched, 84.5 nTPM)
- ACP3: (lineage enhanced, 139.9 nTPM)
- ACSL1: (lineage enriched, 456.1 nTPM)
- ACSS2: (group enriched, 34.5 nTPM)
- ACSS3: (lineage enriched, 7.1 nTPM)
- ADAM19: (group enriched, 140.1 nTPM)
- ADAM8: (lineage enriched, 259.4 nTPM)
- ADARB2: (lineage enriched, 4.7 nTPM)
- ADCY4: (lineage enriched, 2.9 nTPM)
- ADGRE1: (group enriched, 325.5 nTPM)
- ADGRE2: (group enriched, 74.8 nTPM)
- ADGRE3: (lineage enriched, 510.3 nTPM)
- ADGRG3: (lineage enriched, 170.3 nTPM)
- ADM: (lineage enriched, 243.4 nTPM)
- ADORA2B: (group enriched, 17.3 nTPM)
- ADORA3: (lineage enriched, 602.8 nTPM)
- AFAP1: (group enriched, 2.5 nTPM)
- AFF2: (lineage enriched, 1.5 nTPM)
- AGMO: (lineage enriched, 1.4 nTPM)
- AIF1: (group enriched, 2962.5 nTPM)
- AJAP1 (adherens junctions associated protein 1): (lineage enhanced, 1.8 nTPM)
- AK7: (lineage enriched, 9.1 nTPM)
- AKAP12: (lineage enriched, 37.3 nTPM)
- AKAP17A: (lineage enriched, 4.5 nTPM)
- AKAP19: (group enriched, 7.3 nTPM)
- AKAP5: (lineage enriched, 2.9 nTPM)
- AKR1C3: (group enriched, 244.9 nTPM)
- ALAS1 (5'-aminolevulinate synthase 1): (lineage enriched, 234.4 nTPM)
- ALDH1A2: (lineage enriched, 32.8 nTPM)
- ALDH3B1: (group enriched, 157.1 nTPM)
- ALDH6A1: (lineage enriched, 43.2 nTPM)
- ALOX12B: (lineage enriched, 4.3 nTPM)
- ALOX15: (lineage enriched, 608.0 nTPM)
- ALOX5AP: (group enriched, 9738.9 nTPM)
- ALPL: (lineage enriched, 381.2 nTPM)
- ALS2: (lineage enriched, 22.8 nTPM)
- AMPD2: (group enriched, 61.2 nTPM)
- ANGPT1: (lineage enriched, 5.8 nTPM)
- ANGPTL4 (angiopoietin like 4): (lineage enriched, 3.3 nTPM)
- ANKRD22: (group enriched, 6.4 nTPM)
- ANKRD28: (lineage enriched, 17.1 nTPM)
- ANKRD34B: (lineage enriched, 3.8 nTPM)
- ANKRD40CL: (lineage enriched, 3.8 nTPM)
- ANKRD55: (group enriched, 23.1 nTPM)
- ANKS1A: (group enriched, 1.2 nTPM)
- ANKUB1: (lineage enriched, 1.5 nTPM)
- ANO2: (lineage enriched, 1.3 nTPM)
- ANPEP: (lineage enriched, 227.8 nTPM)
- ANTXRL: (lineage enriched, 1.1 nTPM)
- ANXA3: (lineage enriched, 208.7 nTPM)
- ANXA9: (group enriched, 1.0 nTPM)
- AOC1 (amine oxidase copper containing 1): (lineage enriched, 31.3 nTPM)
- AOC2: (lineage enriched, 1.1 nTPM)
- AP1M2: (lineage enriched, 7.7 nTPM)
- AP1S3 (adaptor related protein complex 1 subunit sigma 3): (group enriched, 5.6 nTPM)
- AP5B1: (lineage enriched, 25.0 nTPM)
- APLF: (lineage enriched, 7.1 nTPM)
- APMAP: (group enriched, 682.8 nTPM)
- APOLTP: (lineage enriched, 3.5 nTPM)
- AQP9: (lineage enriched, 1165.9 nTPM)
- ARAP3: (lineage enriched, 3.3 nTPM)
- AREG: (group enriched, 11.8 nTPM)
- ARG1: (lineage enriched, 45.0 nTPM)
- ARHGAP26: (group enriched, 24.8 nTPM)
- ARHGAP28: (lineage enriched, 2.9 nTPM)
- ARHGAP9: (lineage enriched, 392.7 nTPM)
- ARHGEF33: (lineage enriched, 4.7 nTPM)
- ARHGEF37: (lineage enriched, 9.3 nTPM)
- ARHGEF40: (lineage enriched, 6.2 nTPM)
- ARL5A: (lineage enriched, 88.6 nTPM)
- ARL6IP6: (lineage enriched, 429.8 nTPM)
- ARRB1: (group enriched, 49.7 nTPM)
- ARRDC4: (group enriched, 1.5 nTPM)
- ARSB: (group enriched, 25.5 nTPM)
- ASAP1: (group enriched, 11.7 nTPM)
- ASAP2: (lineage enriched, 2.7 nTPM)
- ASB2: (lineage enriched, 51.0 nTPM)
- ASF1B: (lineage enriched, 60.3 nTPM)
- ASPN: (lineage enriched, 1.8 nTPM)
- ASPRV1: (lineage enriched, 10.8 nTPM)
- ASRGL1: (lineage enriched, 279.2 nTPM)
- ATG2A: (lineage enriched, 17.0 nTPM)
- ATL1: (lineage enriched, 12.9 nTPM)
- ATOSB: (group enriched, 16.3 nTPM)
- ATP10D: (lineage enriched, 84.5 nTPM)
- ATP13A5: (lineage enriched, 1.0 nTPM)
- ATP23: (lineage enriched, 1.6 nTPM)
- ATP6V0B (ATPase H+ transporting V0 subunit b): (group enriched, 2279.8 nTPM)
- ATP6V1A: (group enriched, 78.5 nTPM)
- ATP6V1B2: (group enriched, 1134.2 nTPM)
- ATP8B2: (group enriched, 2.7 nTPM)
- ATP8B4: (group enriched, 15.3 nTPM)
- ATP9A: (lineage enriched, 4.4 nTPM)
- AVIL: (lineage enriched, 2.0 nTPM)
- AVP (arginine vasopressin): (lineage enriched, 2.8 nTPM)
- AZIN2: (group enriched, 6.5 nTPM)
- AZU1 (azurocidin 1): (lineage enriched, 3.3 nTPM)
- B3GALNT1: (group enriched, 8.8 nTPM)
- B3GNT5: (lineage enriched, 5.6 nTPM)
- B3GNT8: (lineage enriched, 198.3 nTPM)
- B4GALT5: (lineage enriched, 6.6 nTPM)
- BACE2: (lineage enriched, 5.2 nTPM)
- BACH1: (group enriched, 151.1 nTPM)
- BASP1: (lineage enriched, 128.9 nTPM)
- BATF2: (group enriched, 7.4 nTPM)
- BAZ1A: (lineage enriched, 29.5 nTPM)
- BAZ2B: (lineage enriched, 197.0 nTPM)
- BBC3: (lineage enriched, 4.6 nTPM)
- BCAN: (lineage enriched, 7.8 nTPM)
- BCKDK: (group enriched, 90.1 nTPM)
- BCL2A1 (BCL2 related protein A1): (group enriched, 565.4 nTPM)
- BCL3: (lineage enriched, 19.8 nTPM)
- BCL6: (group enriched, 270.1 nTPM)
- BCL6-AS1: (lineage enriched, 10.3 nTPM)
- BEGAIN: (lineage enriched, 2.8 nTPM)
- BEND2: (lineage enriched, 2.5 nTPM)
- BEST1: (lineage enriched, 37.8 nTPM)
- BICC1: (lineage enriched, 6.2 nTPM)
- BID: (group enriched, 930.7 nTPM)
- BIRC6: (lineage enriched, 9.7 nTPM)
- BMP6: (lineage enriched, 1.1 nTPM)
- BMX: (lineage enriched, 7.6 nTPM)
- BOD1L1: (lineage enriched, 8.4 nTPM)
- BPI: (group enriched, 7.1 nTPM)
- BPIFC (BPI fold containing family C): (lineage enriched, 1.5 nTPM)
- BRCA1: (group enriched, 10.9 nTPM)
- BRDT: (lineage enriched, 1.4 nTPM)
- BSDC1: (lineage enriched, 37.4 nTPM)
- BST1: (group enriched, 294.2 nTPM)
- BTK: (lineage enriched, 515.1 nTPM)
- BTNL3: (lineage enriched, 22.4 nTPM)
- BTNL8: (lineage enriched, 234.3 nTPM)
- C17orf107: (lineage enriched, 2.9 nTPM)
- C19orf38: (group enriched, 231.0 nTPM)
- C19orf47: (lineage enriched, 29.3 nTPM)
- C1orf198: (lineage enriched, 13.1 nTPM)
- C1orf210: (lineage enriched, 2.2 nTPM)
- C1QTNF2: (lineage enriched, 1.2 nTPM)
- C1RL: (lineage enriched, 5.4 nTPM)
- C20orf203: (lineage enriched, 1.0 nTPM)
- C21orf58: (lineage enriched, 4.4 nTPM)
- C2orf80: (lineage enriched, 4.2 nTPM)
- C3AR1: (group enriched, 902.8 nTPM)
- C3orf62: (lineage enriched, 40.1 nTPM)
- C4BPA: (lineage enriched, 29.6 nTPM)
- C5AR1: (group enriched, 393.7 nTPM)
- C5AR2: (lineage enriched, 33.1 nTPM)
- C5orf22: (lineage enriched, 27.9 nTPM)
- C6orf52: (group enriched, 2.7 nTPM)
- C7orf25: (lineage enriched, 37.9 nTPM)
- C8B: (lineage enriched, 2.3 nTPM)
- C9orf72: (group enriched, 34.5 nTPM)
- CA4 (carbonic anhydrase 4): (lineage enriched, 100.0 nTPM)
- CA8: (lineage enriched, 76.2 nTPM)
- CABP5: (lineage enriched, 1.5 nTPM)
- CABYR: (group enriched, 5.6 nTPM)
- CACFD1: (group enriched, 3.8 nTPM)
- CACNA1D: (lineage enriched, 3.7 nTPM)
- CACNB4: (lineage enriched, 3.4 nTPM)
- CACNG6: (lineage enriched, 13.4 nTPM)
- CACNG8: (lineage enriched, 5.4 nTPM)
- CADM2: (lineage enriched, 6.0 nTPM)
- CALB1: (group enriched, 5.6 nTPM)
- CALD1: (lineage enriched, 1.9 nTPM)
- CALML4: (group enriched, 18.1 nTPM)
- CAMK1: (lineage enriched, 281.1 nTPM)
- CAMK1D: (lineage enriched, 64.4 nTPM)
- CAMKK2: (group enriched, 62.2 nTPM)
- CAMP: (lineage enriched, 337.5 nTPM)
- CAPN12: (group enriched, 59.4 nTPM)
- CAPN15: (lineage enriched, 16.5 nTPM)
- CAPNS2 (calpain small subunit 2): (group enriched, 3.8 nTPM)
- CARD6: (group enriched, 27.4 nTPM)
- CASK: (lineage enriched, 46.8 nTPM)
- CASP3: (lineage enriched, 491.1 nTPM)
- CASP5: (group enriched, 13.0 nTPM)
- CASS4: (lineage enriched, 69.1 nTPM)
- CAT: (lineage enriched, 4747.5 nTPM)
- CAV1: (group enriched, 14.6 nTPM)
- CAV2: (lineage enriched, 97.0 nTPM)
- CAVIN2: (lineage enriched, 48.8 nTPM)
- CBS: (lineage enriched, 6.5 nTPM)
- CC2D1B: (lineage enriched, 10.3 nTPM)
- CCBE1: (lineage enriched, 8.9 nTPM)
- CCDC125: (lineage enriched, 15.0 nTPM)
- CCDC126: (lineage enriched, 480.6 nTPM)
- CCDC146 (coiled-coil domain containing 146): (group enriched, 15.5 nTPM)
- CCDC167: (group enriched, 140.8 nTPM)
- CCDC181: (lineage enriched, 1.0 nTPM)
- CCDC186: (group enriched, 26.6 nTPM)
- CCDC200 (coiled-coil domain containing 200): (group enriched, 8.3 nTPM)
- CCDC24: (group enriched, 1.0 nTPM)
- CCDC61: (lineage enriched, 6.5 nTPM)
- CCDC88A: (group enriched, 6.1 nTPM)
- CCL2: (group enriched, 3.1 nTPM)
- CCL23: (lineage enriched, 184.4 nTPM)
- CCL3: (group enriched, 10.8 nTPM)
- CCL3L3: (lineage enriched, 4.2 nTPM)
- CCL4: (group enriched, 135.5 nTPM)
- CCL4L2: (lineage enriched, 122.3 nTPM)
- CCN3: (lineage enriched, 64.9 nTPM)
- CCNA1: (lineage enriched, 49.6 nTPM)
- CCNJL: (group enriched, 12.5 nTPM)
- CCNP: (lineage enriched, 4.5 nTPM)
- CCNY: (group enriched, 26.4 nTPM)
- CCPG1: (group enriched, 298.2 nTPM)
- CCR3: (lineage enriched, 3400.3 nTPM)
- CD101: (group enriched, 97.1 nTPM)
- CD14: (group enriched, 935.1 nTPM)
- CD177: (lineage enriched, 8.8 nTPM)
- CD200R1 (CD200 receptor 1): (lineage enriched, 235.9 nTPM)
- CD200R1L: (lineage enriched, 85.4 nTPM)
- CD24: (group enriched, 86.4 nTPM)
- CD244: (lineage enriched, 473.6 nTPM)
- CD274: (lineage enriched, 6.7 nTPM)
- CD300LB: (group enriched, 76.1 nTPM)
- CD300LD: (lineage enriched, 5.1 nTPM)
- CD300LF: (group enriched, 234.8 nTPM)
- CD302 (CD302 molecule): (group enriched, 32.3 nTPM)
- CD46: (lineage enriched, 404.1 nTPM)
- CD82: (group enriched, 537.1 nTPM)
- CD9: (lineage enriched, 1961.8 nTPM)
- CD93: (group enriched, 27.8 nTPM)
- CDA: (lineage enriched, 1240.3 nTPM)
- CDADC1: (lineage enriched, 9.9 nTPM)
- CDAN1 (codanin 1): (lineage enriched, 1.0 nTPM)
- CDC14B: (lineage enriched, 10.9 nTPM)
- CDC42EP2: (group enriched, 172.5 nTPM)
- CDH13: (group enriched, 1.4 nTPM)
- CDH17: (lineage enriched, 14.8 nTPM)
- CDH2: (lineage enriched, 1.7 nTPM)
- CDH20: (lineage enriched, 2.3 nTPM)
- CDH9 (cadherin 9): (group enriched, 5.0 nTPM)
- CDK14 (cyclin dependent kinase 14): (group enriched, 9.1 nTPM)
- CDK15 (cyclin dependent kinase 15): (lineage enriched, 3.7 nTPM)
- CDKL5: (lineage enriched, 5.7 nTPM)
- CDR2: (group enriched, 9.4 nTPM)
- CEACAM1: (lineage enriched, 44.1 nTPM)
- CEACAM3: (lineage enriched, 290.5 nTPM)
- CEACAM8: (group enriched, 1.6 nTPM)
- CEBPA: (group enriched, 16.1 nTPM)
- CEBPB: (group enriched, 16.8 nTPM)
- CEBPD: (group enriched, 55.1 nTPM)
- CEBPE: (lineage enriched, 504.5 nTPM)
- CELA1: (group enriched, 12.6 nTPM)
- CEMP1: (lineage enriched, 1.9 nTPM)
- CENPU: (lineage enriched, 20.7 nTPM)
- CEP19: (lineage enriched, 143.9 nTPM)
- CEP63 (centrosomal protein 63): (lineage enriched, 123.0 nTPM)
- CFAP263: (lineage enriched, 6.5 nTPM)
- CFAP276: (lineage enriched, 2.1 nTPM)
- CFAP45: (lineage enriched, 3.0 nTPM)
- CFAP58: (lineage enriched, 2.1 nTPM)
- CFAP92: (lineage enriched, 34.1 nTPM)
- CFD: (lineage enriched, 1712.8 nTPM)
- CFLAR: (lineage enriched, 394.0 nTPM)
- CFP: (group enriched, 733.0 nTPM)
- CHAF1A: (group enriched, 4.7 nTPM)
- CHCT1: (group enriched, 1.0 nTPM)
- CHD7: (group enriched, 15.2 nTPM)
- CHDH: (group enriched, 3.0 nTPM)
- CHI3L1: (lineage enriched, 472.1 nTPM)
- CHIC2: (lineage enriched, 366.4 nTPM)
- CHPT1: (lineage enriched, 36.8 nTPM)
- CHST11: (lineage enriched, 15.7 nTPM)
- CHST13: (lineage enriched, 155.5 nTPM)
- CHST15: (group enriched, 69.2 nTPM)
- CHST7: (group enriched, 10.9 nTPM)
- CIB3: (lineage enriched, 2.3 nTPM)
- CIMAP1B: (group enriched, 66.4 nTPM)
- CIRSR: (lineage enriched, 188.0 nTPM)
- CKAP4: (lineage enriched, 107.4 nTPM)
- CLC: (lineage enriched, 28919.8 nTPM)
- CLCN4: (group enriched, 2.2 nTPM)
- CLDN10: (lineage enriched, 4.1 nTPM)
- CLDN5: (group enriched, 19.0 nTPM)
- CLEC12A: (group enriched, 203.3 nTPM)
- CLEC1B: (group enriched, 15.6 nTPM)
- CLEC4A (C-type lectin domain family 4 member A): (group enriched, 300.4 nTPM)
- CLEC4D: (group enriched, 99.4 nTPM)
- CLEC4E: (group enriched, 451.9 nTPM)
- CLEC9A: (group enriched, 7.9 nTPM)
- CLINT1: (lineage enriched, 751.5 nTPM)
- CLPB: (group enriched, 7.7 nTPM)
- CLTCL1: (group enriched, 5.2 nTPM)
- CLU: (lineage enriched, 773.3 nTPM)
- CMIP: (lineage enriched, 3.0 nTPM)
- CMTM1 (CKLF like MARVEL transmembrane domain containing 1): (lineage enriched, 8.8 nTPM)
- CMTM2: (lineage enriched, 1.1 nTPM)
- CMTM5: (lineage enriched, 20.8 nTPM)
- CNR2: (group enriched, 49.2 nTPM)
- CNRIP1: (lineage enriched, 12.3 nTPM)
- CNTNAP3: (lineage enriched, 7.4 nTPM)
- CNTNAP3B: (lineage enriched, 3.5 nTPM)
- CNTNAP3C: (lineage enriched, 31.0 nTPM)
- COL18A1: (lineage enriched, 3.2 nTPM)
- COL9A2: (group enriched, 3.2 nTPM)
- COLGALT2: (lineage enriched, 11.1 nTPM)
- COQ7: (lineage enriched, 126.8 nTPM)
- CORO2A (coronin 2A): (group enriched, 11.4 nTPM)
- COTL1: (group enriched, 3426.1 nTPM)
- CPA3: (lineage enriched, 1120.0 nTPM)
- CPO: (lineage enriched, 11.9 nTPM)
- CR1: (lineage enriched, 53.8 nTPM)
- CRACR2B: (group enriched, 3.7 nTPM)
- CRB1 (crumbs cell polarity complex component 1): (lineage enriched, 7.8 nTPM)
- CREB5: (lineage enriched, 199.9 nTPM)
- CREG1: (group enriched, 75.9 nTPM)
- CRISP3: (group enriched, 2.6 nTPM)
- CRISPLD2: (lineage enriched, 87.5 nTPM)
- CRPPA: (lineage enriched, 13.9 nTPM)
- CRYBG3: (group enriched, 1.5 nTPM)
- CSAD: (lineage enriched, 16.2 nTPM)
- CSF1 (colony stimulating factor 1): (lineage enriched, 22.3 nTPM)
- CSF2RA: (group enriched, 319.8 nTPM)
- CSF2RB: (lineage enriched, 239.1 nTPM)
- CSF3R: (lineage enriched, 1924.2 nTPM)
- CSGALNACT1 (chondroitin sulfate N-acetylgalactosaminyltransferase 1): (group enriched, 25.2 nTPM)
- CSNK1A1L: (lineage enriched, 7.6 nTPM)
- CST7: (group enriched, 344.2 nTPM)
- CSTA: (group enriched, 246.8 nTPM)
- CTNNA2: (lineage enriched, 55.7 nTPM)
- CTNS: (group enriched, 28.2 nTPM)
- CTSB: (group enriched, 389.7 nTPM)
- CTTN: (lineage enriched, 2.1 nTPM)
- CXCL1: (lineage enriched, 47.5 nTPM)
- CXCL16: (group enriched, 103.3 nTPM)
- CXCL6: (lineage enriched, 10.4 nTPM)
- CXCL8: (lineage enriched, 439.6 nTPM)
- CXCR1: (lineage enriched, 1477.6 nTPM)
- CXCR2: (lineage enriched, 3297.5 nTPM)
- CYB5R2: (group enriched, 6.1 nTPM)
- CYBB: (group enriched, 106.4 nTPM)
- CYBRD1: (group enriched, 9.8 nTPM)
- CYP11A1: (lineage enriched, 10.3 nTPM)
- CYP1A2: (lineage enriched, 2.1 nTPM)
- CYP27A1: (group enriched, 126.9 nTPM)
- CYP4F12: (lineage enriched, 14.9 nTPM)
- CYP4F2: (lineage enriched, 8.1 nTPM)
- CYP4F3 (cytochrome P450 family 4 subfamily F member 3): (lineage enriched, 84.2 nTPM)
- CYP7B1: (lineage enriched, 2.5 nTPM)
- CYSLTR2: (lineage enriched, 89.7 nTPM)
- CYSTM1: (lineage enriched, 427.5 nTPM)
- DACH1: (group enriched, 11.3 nTPM)
- DAPK1: (group enriched, 8.7 nTPM)
- DAPK2: (lineage enriched, 138.6 nTPM)
- DBN1: (group enriched, 9.2 nTPM)
- DCN: (lineage enriched, 24.5 nTPM)
- DCUN1D2 (defective in cullin neddylation 1 domain containing 2): (lineage enriched, 11.2 nTPM)
- DDTL: (lineage enriched, 1.0 nTPM)
- DDX60L: (group enriched, 33.0 nTPM)
- DEFA1: (lineage enriched, 2665.7 nTPM)
- DEFA3: (lineage enriched, 833.8 nTPM)
- DEFA4: (lineage enriched, 13.2 nTPM)
- DEGS2: (group enriched, 6.7 nTPM)
- DENND11: (lineage enriched, 1.7 nTPM)
- DENND1A: (group enriched, 14.0 nTPM)
- DENND2C: (lineage enriched, 3.0 nTPM)
- DENND3: (group enriched, 40.5 nTPM)
- DENND6A: (lineage enriched, 18.6 nTPM)
- DEPDC5: (lineage enriched, 34.9 nTPM)
- DGAT2: (lineage enriched, 350.5 nTPM)
- DGKG: (group enriched, 2.6 nTPM)
- DHDH: (group enriched, 4.3 nTPM)
- DHRS13: (lineage enriched, 55.5 nTPM)
- DHRS9: (lineage enriched, 259.3 nTPM)
- DHX34 (DExH-box helicase 34): (lineage enriched, 11.7 nTPM)
- DIXDC1 (DIX domain containing 1): (lineage enriched, 5.2 nTPM)
- DLC1: (group enriched, 4.3 nTPM)
- DMTN: (group enriched, 1.1 nTPM)
- DMXL2: (group enriched, 2.2 nTPM)
- DNAAF11: (lineage enriched, 2.5 nTPM)
- DNAH8: (lineage enriched, 2.5 nTPM)
- DNAJB5: (group enriched, 5.2 nTPM)
- DNAJC25-GNG10: (lineage enriched, 73.4 nTPM)
- DNTTIP1: (group enriched, 125.6 nTPM)
- DOCK5: (lineage enriched, 30.7 nTPM)
- DOK3: (group enriched, 134.3 nTPM)
- DPEP2: (lineage enriched, 844.3 nTPM)
- DPEP2NB: (lineage enriched, 1.0 nTPM)
- DPEP3: (group enriched, 6.7 nTPM)
- DRAXIN: (lineage enriched, 2.4 nTPM)
- DRC1 (dynein regulatory complex subunit 1): (lineage enriched, 8.9 nTPM)
- DRC10 (dynein regulatory complex subunit 10): (group enriched, 1.9 nTPM)
- DRC12: (lineage enriched, 24.3 nTPM)
- DRC7: (lineage enriched, 10.9 nTPM)
- DSC2: (lineage enriched, 29.9 nTPM)
- DSG2: (lineage enriched, 8.7 nTPM)
- DSG3: (lineage enriched, 8.1 nTPM)
- DUSP1: (lineage enriched, 7452.7 nTPM)
- DUSP13B: (lineage enriched, 1.4 nTPM)
- DUSP28: (lineage enriched, 8.8 nTPM)
- DUSP3: (group enriched, 10.9 nTPM)
- DUSP6: (group enriched, 1642.6 nTPM)
- DYDC1: (lineage enriched, 1.7 nTPM)
- DYNLT4: (lineage enriched, 8.0 nTPM)
- DYSF: (lineage enriched, 51.7 nTPM)
- E2F6 (E2F transcription factor 6): (lineage enriched, 7.8 nTPM)
- ECHDC3: (lineage enriched, 15.5 nTPM)
- EDARADD: (lineage enriched, 49.4 nTPM)
- EEPD1 (endonuclease/exonuclease/phosphatase family domain containing 1): (group enriched, 51.9 nTPM)
- EFHC2: (group enriched, 16.3 nTPM)
- EFR3B: (lineage enriched, 1.3 nTPM)
- EGFL7: (group enriched, 3.5 nTPM)
- EGLN1: (lineage enriched, 29.2 nTPM)
- EGR1: (group enriched, 7.1 nTPM)
- EIF4E3: (group enriched, 14.7 nTPM)
- ELANE: (group enriched, 12.2 nTPM)
- ELAPOR1: (lineage enriched, 65.7 nTPM)
- ELK4: (lineage enriched, 6.7 nTPM)
- ELOVL7: (lineage enriched, 1.9 nTPM)
- ELP1: (lineage enriched, 36.7 nTPM)
- EME1: (lineage enriched, 18.7 nTPM)
- ENKUR: (lineage enriched, 2.7 nTPM)
- ENO2 (enolase 2): (group enriched, 7.0 nTPM)
- ENPP2: (lineage enriched, 54.0 nTPM)
- ENPP3: (lineage enriched, 30.6 nTPM)
- ENSG00000254979: (lineage enriched, 3.6 nTPM)
- ENSG00000258465: (lineage enriched, 1.0 nTPM)
- ENSG00000258989: (group enriched, 1.3 nTPM)
- ENSG00000260861: (group enriched, 129.8 nTPM)
- ENSG00000267561: (lineage enriched, 1.7 nTPM)
- ENSG00000269590: (lineage enriched, 2.5 nTPM)
- ENSG00000280778: (lineage enriched, 1.8 nTPM)
- ENSG00000282988: (lineage enriched, 30.6 nTPM)
- ENSG00000284956: (lineage enriched, 223.8 nTPM)
- ENSG00000287856: (lineage enriched, 59.7 nTPM)
- ENSG00000288053: (lineage enriched, 1.0 nTPM)
- ENSG00000288681: (lineage enriched, 488.7 nTPM)
- ENSG00000288684: (lineage enriched, 5.4 nTPM)
- ENSG00000288796: (lineage enriched, 174.4 nTPM)
- ENSG00000289690: (group enriched, 4.6 nTPM)
- ENSG00000289715: (lineage enriched, 2.7 nTPM)
- ENSG00000289768: (lineage enriched, 1484.3 nTPM)
- ENTPD1: (group enriched, 102.4 nTPM)
- ENTPD5: (lineage enriched, 18.4 nTPM)
- EPAS1: (lineage enriched, 20.7 nTPM)
- EPHB1: (group enriched, 10.1 nTPM)
- EPN2 (epsin 2): (lineage enriched, 28.4 nTPM)
- EPX (eosinophil peroxidase): (lineage enriched, 2.2 nTPM)
- ERBB2: (group enriched, 1.2 nTPM)
- ERBB3 (erb-b2 receptor tyrosine kinase 3): (lineage enriched, 1.0 nTPM)
- ERI2: (lineage enriched, 13.8 nTPM)
- ERN1: (group enriched, 17.9 nTPM)
- ERVH48-1: (lineage enriched, 7.8 nTPM)
- ESAM: (group enriched, 8.2 nTPM)
- ETS2: (group enriched, 37.1 nTPM)
- ETV7 (ETS variant transcription factor 7): (group enriched, 18.9 nTPM)
- EVA1C: (group enriched, 1.1 nTPM)
- EVI2B: (group enriched, 1371.1 nTPM)
- EYS: (lineage enriched, 1.1 nTPM)
- F11R: (lineage enriched, 166.2 nTPM)
- F12: (lineage enhanced, 1.7 nTPM)
- F13A1: (group enriched, 50.0 nTPM)
- F2RL1: (lineage enriched, 42.2 nTPM)
- F2RL2 (coagulation factor II thrombin receptor like 2): (lineage enriched, 10.3 nTPM)
- F5: (group enriched, 8.1 nTPM)
- F8A2: (lineage enriched, 1.5 nTPM)
- F8A3: (lineage enriched, 1.5 nTPM)
- FABP2 (fatty acid binding protein 2): (lineage enriched, 4.2 nTPM)
- FAM107B: (group enriched, 64.0 nTPM)
- FAM110A: (group enriched, 546.1 nTPM)
- FAM110B: (group enriched, 14.0 nTPM)
- FAM114A1: (group enriched, 2.4 nTPM)
- FAM170B: (lineage enriched, 1.9 nTPM)
- FAM174A: (lineage enriched, 55.9 nTPM)
- FAM174B: (group enriched, 2.9 nTPM)
- FAM240B: (lineage enriched, 4.2 nTPM)
- FAM3B: (lineage enriched, 2.8 nTPM)
- FAM3D (FAM3 metabolism regulating signaling molecule D): (lineage enhanced, 3.7 nTPM)
- FAM53C: (lineage enriched, 29.5 nTPM)
- FAM81B: (lineage enriched, 6.7 nTPM)
- FAM86B1: (lineage enriched, 1.3 nTPM)
- FANCC: (lineage enriched, 10.6 nTPM)
- FANCD2OS: (lineage enriched, 5.3 nTPM)
- FAS: (group enriched, 101.1 nTPM)
- FBLN5: (lineage enriched, 6.7 nTPM)
- FBXL13 (F-box and leucine rich repeat protein 13): (lineage enriched, 56.7 nTPM)
- FBXL5 (F-box and leucine rich repeat protein 5): (group enriched, 409.3 nTPM)
- FBXO30: (lineage enriched, 9.3 nTPM)
- FBXO32: (group enriched, 2.9 nTPM)
- FCAR: (group enriched, 4.1 nTPM)
- FCER1A: (lineage enriched, 21795.4 nTPM)
- FCGR1A: (group enriched, 98.7 nTPM)
- FCGR2A: (lineage enriched, 2531.1 nTPM)
- FCGR3B: (lineage enriched, 6077.6 nTPM)
- FCGRT: (group enriched, 2360.0 nTPM)
- FCHO2: (group enriched, 20.7 nTPM)
- FES: (group enriched, 316.6 nTPM)
- FFAR1: (lineage enriched, 1.0 nTPM)
- FFAR2: (lineage enriched, 249.8 nTPM)
- FFAR3: (lineage enriched, 2.8 nTPM)
- FGD4: (group enriched, 8.2 nTPM)
- FGF13: (lineage enriched, 3.4 nTPM)
- FGF23: (lineage enriched, 9.0 nTPM)
- FGFR2: (lineage enriched, 3.0 nTPM)
- FGL2: (group enriched, 295.2 nTPM)
- FHL2: (group enriched, 5.1 nTPM)
- FHL3: (lineage enriched, 336.7 nTPM)
- FIGN: (lineage enriched, 3.3 nTPM)
- FKBP1A: (group enriched, 976.4 nTPM)
- FKBP1C: (group enriched, 4.4 nTPM)
- FKBP8: (lineage enriched, 93.7 nTPM)
- FNBP1L: (lineage enriched, 7.3 nTPM)
- FNDC3B (fibronectin type III domain containing 3B): (lineage enriched, 37.9 nTPM)
- FNIP1 (folliculin interacting protein 1): (lineage enriched, 16.5 nTPM)
- FOLR3: (group enriched, 490.4 nTPM)
- FOS: (lineage enriched, 506.6 nTPM)
- FOXI1: (lineage enriched, 1.5 nTPM)
- FPR1: (lineage enriched, 4198.3 nTPM)
- FPR2: (lineage enriched, 1191.9 nTPM)
- FRAT1: (lineage enriched, 10.1 nTPM)
- FRAT2: (lineage enriched, 58.4 nTPM)
- FRMD3 (FERM domain containing 3): (group enriched, 2.5 nTPM)
- FRMPD1: (group enriched, 3.4 nTPM)
- FRRS1: (lineage enriched, 12.4 nTPM)
- FRY: (lineage enriched, 11.9 nTPM)
- FRYL (FRY like transcription coactivator): (lineage enriched, 13.3 nTPM)
- FSTL1: (lineage enriched, 12.0 nTPM)
- FTL: (group enriched, 125828.8 nTPM)
- G0S2: (lineage enriched, 552.0 nTPM)
- G6PD: (lineage enriched, 383.4 nTPM)
- GAA: (group enriched, 27.1 nTPM)
- GAB2: (lineage enriched, 20.2 nTPM)
- GABARAPL1: (group enriched, 62.4 nTPM)
- GABRG2: (group enriched, 4.6 nTPM)
- GABRP: (group enriched, 11.8 nTPM)
- GADD45A: (group enriched, 48.5 nTPM)
- GADD45G: (lineage enriched, 4.9 nTPM)
- GALM: (group enriched, 39.2 nTPM)
- GALNS: (group enriched, 31.4 nTPM)
- GALNT14: (lineage enriched, 8.5 nTPM)
- GALNT6: (group enriched, 29.2 nTPM)
- GAPT: (lineage enriched, 647.3 nTPM)
- GAS7: (group enriched, 17.1 nTPM)
- GATA1: (lineage enriched, 463.2 nTPM)
- GATA2: (lineage enriched, 567.4 nTPM)
- GATA6: (lineage enriched, 4.0 nTPM)
- GCA: (lineage enriched, 867.8 nTPM)
- GCNT4 (glucosaminyl (N-acetyl) transferase 4): (group enriched, 22.5 nTPM)
- GCSAML (germinal center associated signaling and motility like): (lineage enriched, 228.8 nTPM)
- GDF15: (group enriched, 2.5 nTPM)
- GDPD3: (lineage enriched, 2.5 nTPM)
- GDPD5: (group enriched, 7.7 nTPM)

Gene class: Elevated expression in granulocytes (blood lineage)
